microRNA set: circadian behavior (GO:0048512)
Species: Homo sapiens
Database: miEAA, GO Annotations indirect mature

microRNAs (246):
hsa-let-7b-5p, hsa-let-7f-5p, hsa-miR-106a-5p, hsa-miR-106b-5p, hsa-miR-10a-5p, hsa-miR-10b-5p, hsa-miR-1178-3p, hsa-miR-1207-5p, hsa-miR-1225-3p, hsa-miR-1228-3p, hsa-miR-1233-5p, hsa-miR-1247-3p, hsa-miR-1249-5p, hsa-miR-125a-5p, hsa-miR-125b-1-3p, hsa-miR-125b-5p, hsa-miR-1262, hsa-miR-1264, hsa-miR-1273c, hsa-miR-128-3p, hsa-miR-1285-3p, hsa-miR-1296-3p, hsa-miR-132-3p, hsa-miR-145-5p, hsa-miR-149-3p,
hsa-miR-149-5p, hsa-miR-150-3p, hsa-miR-150-5p, hsa-miR-151a-5p, hsa-miR-155-3p, hsa-miR-15a-5p, hsa-miR-16-5p, hsa-miR-17-5p, hsa-miR-185-5p, hsa-miR-18a-5p, hsa-miR-1909-3p, hsa-miR-194-3p, hsa-miR-1972, hsa-miR-19a-3p, hsa-miR-19b-3p, hsa-miR-200a-3p, hsa-miR-2054, hsa-miR-20a-5p, hsa-miR-2110, hsa-miR-2116-3p, hsa-miR-214-3p, hsa-miR-214-5p, hsa-miR-216a-3p, hsa-miR-219a-5p, hsa-miR-221-3p,
hsa-miR-222-3p, hsa-miR-223-3p, hsa-miR-24-3p, hsa-miR-25-3p, hsa-miR-26a-1-3p, hsa-miR-26a-5p, hsa-miR-27a-3p, hsa-miR-27b-3p, hsa-miR-28-3p, hsa-miR-28-5p, hsa-miR-300, hsa-miR-302a-3p, hsa-miR-302b-3p, hsa-miR-302c-3p, hsa-miR-302d-3p, hsa-miR-302e, hsa-miR-3065-3p, hsa-miR-3065-5p, hsa-miR-30a-5p, hsa-miR-30b-5p, hsa-miR-30c-5p, hsa-miR-30d-5p, hsa-miR-30e-5p, hsa-miR-3127-3p, hsa-miR-3161,
hsa-miR-3165, hsa-miR-3185, hsa-miR-324-5p, hsa-miR-330-3p, hsa-miR-335-5p, hsa-miR-338-3p, hsa-miR-34a-5p, hsa-miR-3529-3p, hsa-miR-3611, hsa-miR-3681-3p, hsa-miR-3683, hsa-miR-369-3p, hsa-miR-372-3p, hsa-miR-373-3p, hsa-miR-374c-5p, hsa-miR-375-3p, hsa-miR-377-3p, hsa-miR-382-5p, hsa-miR-3918, hsa-miR-3925-3p, hsa-miR-3938, hsa-miR-412-3p, hsa-miR-4252, hsa-miR-4268, hsa-miR-4271,
hsa-miR-4276, hsa-miR-4286, hsa-miR-4306, hsa-miR-4434, hsa-miR-4445-5p, hsa-miR-4510, hsa-miR-4516, hsa-miR-4530, hsa-miR-4531, hsa-miR-454-3p, hsa-miR-4643, hsa-miR-4644, hsa-miR-4650-5p, hsa-miR-4651, hsa-miR-466, hsa-miR-4660, hsa-miR-4667-5p, hsa-miR-4668-5p, hsa-miR-4682, hsa-miR-4691-5p, hsa-miR-4697-3p, hsa-miR-4700-3p, hsa-miR-4700-5p, hsa-miR-4701-3p, hsa-miR-4719,
hsa-miR-4725-3p, hsa-miR-4728-5p, hsa-miR-4736, hsa-miR-4738-3p, hsa-miR-4763-3p, hsa-miR-4780, hsa-miR-4782-3p, hsa-miR-4789-3p, hsa-miR-4793-3p, hsa-miR-4795-5p, hsa-miR-485-5p, hsa-miR-491-5p, hsa-miR-493-5p, hsa-miR-5003-5p, hsa-miR-504-5p, hsa-miR-505-5p, hsa-miR-508-3p, hsa-miR-508-5p, hsa-miR-509-3p, hsa-miR-510-3p, hsa-miR-513a-5p, hsa-miR-513b-3p, hsa-miR-515-5p, hsa-miR-518c-3p, hsa-miR-5193,
hsa-miR-5195-3p, hsa-miR-5196-3p, hsa-miR-5197-5p, hsa-miR-519a-3p, hsa-miR-519b-3p, hsa-miR-519c-3p, hsa-miR-519e-5p, hsa-miR-520a-3p, hsa-miR-520b-3p, hsa-miR-520c-3p, hsa-miR-520d-3p, hsa-miR-520e-3p, hsa-miR-548az-5p, hsa-miR-548n, hsa-miR-548t-5p, hsa-miR-5587-3p, hsa-miR-5692a, hsa-miR-5693, hsa-miR-5702, hsa-miR-5703, hsa-miR-574-5p, hsa-miR-580-5p, hsa-miR-599, hsa-miR-600, hsa-miR-601,
hsa-miR-605-5p, hsa-miR-608, hsa-miR-612, hsa-miR-6124, hsa-miR-6127, hsa-miR-6129, hsa-miR-6130, hsa-miR-6133, hsa-miR-622, hsa-miR-638, hsa-miR-6501-3p, hsa-miR-6512-3p, hsa-miR-655-3p, hsa-miR-660-3p, hsa-miR-661, hsa-miR-663a, hsa-miR-6720-5p, hsa-miR-6722-3p, hsa-miR-6731-5p, hsa-miR-6736-3p, hsa-miR-6736-5p, hsa-miR-6742-3p, hsa-miR-6749-3p, hsa-miR-6751-5p, hsa-miR-6752-5p,
hsa-miR-6754-3p, hsa-miR-6756-3p, hsa-miR-6756-5p, hsa-miR-6760-5p, hsa-miR-6766-3p, hsa-miR-6766-5p, hsa-miR-6776-5p, hsa-miR-6778-5p, hsa-miR-6780b-5p, hsa-miR-6781-5p, hsa-miR-6785-5p, hsa-miR-6791-3p, hsa-miR-6792-3p, hsa-miR-6797-5p, hsa-miR-6803-5p, hsa-miR-6818-5p, hsa-miR-6825-5p, hsa-miR-6826-3p, hsa-miR-6829-3p, hsa-miR-6835-5p, hsa-miR-6837-3p, hsa-miR-6842-5p, hsa-miR-6843-3p, hsa-miR-6848-3p, hsa-miR-6849-3p,
hsa-miR-6867-5p, hsa-miR-6871-3p, hsa-miR-6873-5p, hsa-miR-6880-5p, hsa-miR-6882-5p, hsa-miR-6883-5p, hsa-miR-7110-5p, hsa-miR-7112-5p, hsa-miR-7150, hsa-miR-7151-3p, hsa-miR-744-5p, hsa-miR-766-3p, hsa-miR-7703, hsa-miR-8071, hsa-miR-8085, hsa-miR-8089, hsa-miR-877-5p, hsa-miR-92a-1-5p, hsa-miR-92a-2-5p, hsa-miR-937-5p, hsa-miR-9500
